immunodeficiency-centromeric instability-facial anomalies syndrome 1
Rattus norvegicus, Alliance of Genome Resources disease annotations

An immunodeficiency-centromeric instability-facial anomalies syndrome characterized by autosomal recessive inheritance, facial dysmorphism and immunoglobulin deficiency of lymphocytes that has material basis in homozygous or compound heterozygous mutation in the DNMT3B gene on chromosome 20q11.2.

Identifier: DOID:0090008
Synonyms: CENTROMERIC INSTABILITY OF CHROMOSOMES 1,9 AND 16 AND IMMUNODEFICIENCY; CIID; ICF1; ICF syndrome 1; IMMUNE DEFICIENCY, VARIABLE, WITH CENTROMERIC INSTABILITY OF CHROMOSOMES 1, 9, AND 16
Parent terms: is a immunodeficiency-centromeric instability-facial anomalies syndrome
Evidence codes: IEA electronic annotation

Associated genes (1):
- Dnmt3b (DNA methyltransferase 3 beta): implicated via orthology, IEA based on DNMT3B (Hsa), Dnmt3b (Mmu)
